# TFAP2A

Organism: Homo sapiens
Source: miEAA, miRTarBase mature

microRNAs (62):
- hsa-miR-103a-3p
- hsa-miR-338-5p
- hsa-miR-433-3p
- hsa-miR-6165
- hsa-miR-98-5p
- hsa-miR-6735-5p
- hsa-miR-214-3p
- hsa-miR-424-5p
- hsa-miR-320a-3p
- hsa-miR-6814-5p
- hsa-miR-6820-5p
- hsa-miR-664b-5p
- hsa-miR-7843-5p
- hsa-miR-221-3p
- hsa-miR-15a-5p
- hsa-miR-302b-5p
- hsa-miR-4436b-3p
- hsa-miR-503-5p
- hsa-miR-3960
- hsa-miR-193a-5p
- hsa-miR-3202
- hsa-miR-195-5p
- hsa-miR-4467
- hsa-miR-15b-5p
- hsa-miR-6876-5p
- hsa-miR-6867-3p
- hsa-miR-8072
- hsa-miR-302d-5p
- hsa-miR-16-5p
- hsa-miR-4476
- hsa-miR-885-3p
- hsa-miR-4524a-5p
- hsa-miR-7113-3p
- hsa-miR-10a-3p
- hsa-miR-628-5p
- hsa-miR-302c-5p
- hsa-miR-4713-5p
- hsa-miR-4632-5p
- hsa-miR-4524b-5p
- hsa-miR-3619-5p
- hsa-miR-8075
- hsa-miR-4287
- hsa-miR-8060
- hsa-miR-497-5p
- hsa-miR-873-5p
- hsa-miR-6879-5p
- hsa-miR-4760-3p
- hsa-miR-3162-3p
- hsa-miR-4469
- hsa-miR-6838-5p
- hsa-miR-548v
- hsa-miR-629-3p
- hsa-miR-761
- hsa-miR-711
- hsa-miR-646
- hsa-miR-4685-3p
- hsa-miR-7154-5p
- hsa-miR-296-3p
- hsa-miR-187-5p
- hsa-miR-222-3p
- hsa-miR-3143
- hsa-miR-3529-3p
